inner ear development
Gallus gallus, Gene Ontology annotations

The process whose specific outcome is the progression of the inner ear over time, from its formation to the mature structure.

Identifier: GO:0048839
Parent terms: is a animal gross anatomical part developmental process; part of ear development
Child terms with annotated genes: inner ear morphogenesis (30); otolith development (12); inner ear receptor cell differentiation (20); semicircular canal development (5); otic vesicle development (3); cochlea development (15)
Aspect: biological process
Evidence codes: IBA biological aspect of ancestor; IEA electronic annotation; IMP mutant phenotype

Genes annotated directly (3):
- SOX21 (SRY-box 21): involved in, IMP PMID:23071561
- PI4KB (phosphatidylinositol 4-kinase beta): involved in, IBA; IEA
- EYA4 (EYA transcriptional coactivator and phosphatase 4): involved in, IBA

Genes annotated directly: involved in, IEA (11):
KCNQ1, PCDH15, A0A8V0YYM3, STOX1, MSX1, JAG1, TGFB2, NEUROD1, ROR1, HOXA1, LHX3

Further genes annotated to more specific terms (51):
GRXCR1, SLC30A4, AP3D1, NECTIN3, TMIE, OC90, NECTIN1, RARB, NBL1, ZIC1, IFT88, WNT3A, ADAM10, SPARC, SOBP, SOX9, TSKU, USH2A, A0A8V0X186, MYO3B, LOC121107687, PROX1, WHRN, EPHB2, TBX2,
EPHA4, USH1C, PAFAH1B1, ATG4B, BLOC1S6, GABRB3, CLRN2, IGF1, LRIG3, GABRA5, PDZD7, TCAP, CHD7, TTC39C, FGF2, GATA3, LRIG2, POU3F4, OTOP1, JAG2, MYO6, TBX3, MCM2, LRIG1, ATP8B1,
BLOC1S5
